Hyperplasia
Homo sapiens, Rat Genome Database disease ontology annotations

An increase in the number of cells in a tissue or organ without tumor formation. It differs from HYPERTROPHY, which is an increase in bulk without an increase in the number of cells.

Identifier: DOID:9002221
Synonyms: Hyperplasias
Parent terms: is a Pathologic Processes
Child terms with annotated genes: PINEAL HYPERPLASIA, INSULIN-RESISTANT DIABETES MELLITUS, AND SOMATIC ABNORMALITIES (1); MACROCEPHALY, NEURODEVELOPMENTAL DELAY, LYMPHOID HYPERPLASIA, AND PERSISTENT FETAL HEMOGLOBIN (1); Intimal Hyperplasia (73); Epidermal Hyperplasia (3); Facial Hemihypertrophy (2)
Evidence codes: EXP inferred from experiment; IAGP association of genotype and phenotype; IEP expression pattern; IMP mutant phenotype; ISO sequence orthology

Genes annotated directly (51):
- ADCYAP1 (adenylate cyclase activating polypeptide 1): ISO PMID:14742740
- TGFB1 (transforming growth factor beta 1): EXP from CTD PMID:20172950
- MAPK6 (mitogen-activated protein kinase 6): EXP from CTD PMID:22561872
- ZFP36 (ZFP36 zinc finger CCCH-type): EXP from CTD PMID:15944294
- MAT1A (methionine adenosyltransferase 1A): EXP from CTD PMID:12060674
- AKT1 (AKT serine/threonine kinase 1): EXP from CTD PMID:20530298
- HMOX1 (heme oxygenase 1): EXP from CTD PMID:19234301
- CCND1 (cyclin D1): EXP from CTD PMID:12151359
- ASIP (agouti signaling protein): ISO from CTD PMID:32937126
- CCNB1 (cyclin B1): ISO PMID:19298605
- MMP9 (matrix metallopeptidase 9): EXP from CTD PMID:15728660
- MIR340 (microRNA 340): EXP from CTD PMID:25926378
- BRCA1 (BRCA1 DNA repair associated): ISO PMID:11889595
- PAM (peptidylglycine alpha-amidating monooxygenase): ISO PMID:11742033
- CSK (C-terminal Src kinase): ISO PMID:15961079
- CDKN1A (cyclin dependent kinase inhibitor 1A): ISO PMID:23890812
- BAX (BCL2 associated X, apoptosis regulator): ISO PMID:7569956
- HSPB1 (heat shock protein family B (small) member 1): EXP from CTD PMID:20864298
- LEP (leptin): EXP from CTD PMID:27712037
- CDC25A (cell division cycle 25A): IMP PMID:17283130
- PIK3CA (phosphatidylinositol-4,5-bisphosphate 3-kinase catalytic subunit alpha): EXP from CTD PMID:22729222; ISO PMID:22214849
- RLN3 (relaxin 3): EXP from CTD PMID:16112403
- NFE2L2 (NFE2 like bZIP transcription factor 2): EXP from CTD PMID:19234301
- IKBKB (inhibitor of nuclear factor kappa B kinase subunit beta): ISO PMID:15939736
- LDLR (low density lipoprotein receptor): EXP from CTD PMID:9207284
- MYCN (MYCN proto-oncogene, bHLH transcription factor): EXP from CTD PMID:25174395
- CDKN2A (cyclin dependent kinase inhibitor 2A): treatment, ISO PMID:23427405
- ASCL1 (achaete-scute family bHLH transcription factor 1): ISO PMID:12555267
- OGG1 (8-oxoguanine DNA glycosylase): EXP from CTD PMID:19336973
- APC (APC regulator of Wnt signaling pathway): ISO PMID:17596282
- IL9 (interleukin 9): EXP from CTD PMID:19342650
- TRPV3 (transient receptor potential cation channel subfamily V member 3): EXP from CTD PMID:32535744
- KCNK1 (potassium two pore domain channel subfamily K member 1): EXP from CTD PMID:23291559
- ABCC8 (ATP binding cassette subfamily C member 8): IAGP PMID:9769320
- CAV1 (caveolin 1): ISO PMID:12368209
- HIF1A (hypoxia inducible factor 1 subunit alpha): EXP from CTD PMID:20526721
- CLU (clusterin): IEP PMID:10934144
- EGFR (epidermal growth factor receptor): ISO PMID:21357274
- GLP1R (glucagon like peptide 1 receptor): EXP from CTD PMID:23471186
- KDM1A (lysine demethylase 1A): EXP from CTD PMID:22493729
- MMP1 (matrix metallopeptidase 1): ISO PMID:22860019
- TCF7L2 (transcription factor 7 like 2): EXP from CTD PMID:21383188
- FGF7 (fibroblast growth factor 7): ISO PMID:10338516
- MMP2 (matrix metallopeptidase 2): ISO PMID:19726059
- BRD4 (bromodomain containing 4): EXP from CTD PMID:25242322
- IL13 (interleukin 13): EXP from CTD PMID:19342650
- PTGS2 (prostaglandin-endoperoxide synthase 2): EXP from CTD PMID:12151359
- TGFBR2 (transforming growth factor beta receptor 2): ISO PMID:12632524
- PRG4 (proteoglycan 4): EXP from CTD PMID:10545950
- COL2A1 (collagen type II alpha 1 chain): EXP from CTD PMID:25481498
- VEGFA (vascular endothelial growth factor A): IEP PMID:19623180

Further genes annotated to more specific terms (73):
AGER TIMM44 DUSP1 F3 NRG1 FGF2 ECE1 ZBTB7A EGR1 EPC1 CCR2 FOXO4 FOXO3 ERBB4 MDM2 KLF5 IRF8 PDGFRB ANXA2 AXL MAP3K5 TFPI SRSF6 INSR GATA2
SERPINE1 IGF1 PTK2B MYB ATP7A MMP7 PIN1 AGT IQGAP1 PTPRC BECN1 PCNA FLT1 CX3CR1 STIM1 PARP1 CYBB S1PR1 CDK2 PAK1 MIR125A SSH1 ATP2A2 SELP PDGFB
STAT4 FGFR1 AKT2 MAPK1 PDGFD ENTPD1 POLDIP2 SPON2 LGALS3 NOS3 GAS6 PKN1 YY1 SENP1 CARMN DRD4 ICAM1 STAT3 NQO2 NPR2 PTEN PDGFRA NRP1
